# galactosidase activity

Organism: Homo sapiens
Source: Harmonizome dataset GO Molecular Function Annotations 2015
Set type: molecular function

Catalysis of the hydrolysis of galactosyl compounds, substances containing a group derived from a cyclic form of galactose or a galactose derivative. (Gene Ontology, GO_0015925)

Genes (7):
- GBA3 (glucosylceramidase beta 3 (gene/pseudogene))
- GLA (galactosidase alpha)
- GLB1 (galactosidase beta 1)
- GLB1L (galactosidase beta 1 like)
- GLB1L2 (galactosidase beta 1 like 2)
- GLB1L3 (galactosidase beta 1 like 3)
- NAGA (alpha-N-acetylgalactosaminidase)

Link: http://amigo.geneontology.org/amigo/term/GO:0015925
